Organism: Homo sapiens
Source: miEAA, GO Annotations indirect mature

microRNAs (4):
hsa-miR-124-3p, hsa-miR-25-3p, hsa-let-7b-5p, hsa-miR-505-3p

microRNA set: cellular response to pH (GO:0071467)
